GO term: dermatan 2-sulfotransferase activity
Species: Macaca mulatta
Database: Gene Ontology annotations
Description: Catalysis of the reaction: dermatan-[core protein] + 3'-phosphoadenylyl-sulfate = [dermatan-sulfate] containing 2-O-sulfo-alpha-L-iduronate + adenosine 3',5'-bisphosphate + H+.
Identifier: GO:0102142
Synonyms: [dermatan sulfate]-L-iduronyl 2-Osulfotransferase activity
Parent terms: is a dermatan sulfotransferase activity
Aspect: molecular function
Evidence codes: IEA electronic annotation

Genes annotated directly (1):
- UST (uronyl 2-sulfotransferase): enables, IEA
